# GOBP_CELLULAR_RESPONSE_TO_REACTIVE_NITROGEN_SPECIES

Organism: Homo sapiens
Source: MSigDB 2026.2.Hs, GO biological process

cellular response to reactive nitrogen species

Members (17):
- AIFM1 (apoptosis inducing factor mitochondria associated 1)
- AQP1 (aquaporin 1 (Colton blood group))
- ATP5F1A (ATP synthase F1 subunit alpha)
- CCNA2 (cyclin A2)
- CDK2 (cyclin dependent kinase 2)
- CFLAR (CASP8 and FADD like apoptosis regulator)
- CRK (CRK proto-oncogene, adaptor protein)
- DPEP1 (dipeptidase 1)
- FOXO1 (forkhead box O1)
- GUCY1B1 (guanylate cyclase 1 soluble subunit beta 1)
- HNRNPD (heterogeneous nuclear ribonucleoprotein D)
- KCNC2 (potassium voltage-gated channel subfamily C member 2)
- MMP3 (matrix metallopeptidase 3)
- MTR (5-methyltetrahydrofolate-homocysteine methyltransferase)
- PTPN1 (protein tyrosine phosphatase non-receptor type 1)
- RASD1 (ras related dexamethasone induced 1)
- THAP4 (THAP domain containing 4)

Exact source: GO:1902170
